Organism: Rattus norvegicus
Source: miEAA, GO Annotations indirect mature

microRNAs (2):
- rno-miR-140-3p
- rno-miR-17-5p

microRNA set: photoreceptor ribbon synapse (GO:0098684)
